Organism: Homo sapiens
Source: Biocyc, Enrichment Map gene sets

Genes (1):
ADK

Pathway: adenine and adenosine salvage VI
Identifier: PWY-6619
